Compound: REPOTRECTINIB
Species: Homo sapiens
Database: DGIdb

Targets (7):
- ALK (ALK receptor tyrosine kinase): inhibitor; GuideToPharmacology, JAX-CKB, TTD
- EML4 (EMAP like 4): JAX-CKB
- JAK2 (Janus kinase 2): inhibitor; GuideToPharmacology
- NTRK1 (neurotrophic receptor tyrosine kinase 1): inhibitor; CIViC, GuideToPharmacology, TTD
- NTRK2 (neurotrophic receptor tyrosine kinase 2): inhibitor; GuideToPharmacology
- NTRK3 (neurotrophic receptor tyrosine kinase 3): inhibitor; CIViC, GuideToPharmacology
- ROS1 (ROS proto-oncogene 1, receptor tyrosine kinase): inhibitor; CIViC, GuideToPharmacology, JAX-CKB, PharmGKB, TTD
